# dystonia 9

Organism: Rattus norvegicus
Source: Rat Genome Database disease ontology annotations
Evidence codes: ISO sequence orthology

A dystonia that is characterized by paroxysmal choreoathetosis and progressive spastic paraplegia, with episodes often precipitated by alcohol, fatigue, or emotional stress, and that has material basis in autosomal dominant inheritance of heterozygous mutation in the solute carrier family 2 member 1 (SLC2A1) gene on chromosome 1p34.

Genes annotated directly (1):
- Slc2a1 (solute carrier family 2 member 1): ISO from CTD; ISO from OMIM; ISO from ClinVar PMID:10980529; 1 more

Identifier: DOID:0090044
Synonyms: DYT9; episodic choreoathetosis/spasticity; kinesigenic choreoathetosis with episodic ataxia and spasticity; paroxysmal choreoathetosis with episodic ataxia; paroxysmal choreoathetosis with spasticity
Parent terms: is a autosomal dominant disease; is a glucose transporter type 1 deficiency syndrome; is a dystonia; is a Muscle Spasticity
